Organism: Caenorhabditis elegans
Source: WormBase phenotype annotations

Genes whose perturbation gives this phenotype (71):
- akt-1 (Serine/threonine-protein kinase akt-1): (allele) WBPaper00036472
- arx-1 (Actin-related protein 3): (RNAi) WBPaper00005843
- atfs-1 (Stress activated transcription factor atfs-1): (allele) WBPaper00046902
- atg-2 (Autophagy-related protein 2): (allele) WBPaper00042320
- atg-3 (Ubiquitin-like-conjugating enzyme ATG3): (allele) WBPaper00042320
- axl-1 (Axin-like protein 1): (RNAi) WBPaper00036044
- C37A2.t1 (tRNA-Cys): (RNAi) WBPaper00035201
- cdc-48.1 (Transitional endoplasmic reticulum ATPase homolog 1): (RNAi) WBPaper00029196
- cdc-48.3 (ATPase family protein 2 homolog): (RNAi) WBPaper00032264
- chn-1 (E3 ubiquitin-protein ligase CHIP): (RNAi) WBPaper00027721
- clk-1 (NADPH-dependent 3-demethoxyubiquinone 3-hydroxylase, mitochondrial): (allele) WBPaper00036073
- clk-10: (allele) WBPaper00036073
- clk-4: (allele) WBPaper00036073
- clk-5: (allele) WBPaper00036073
- clk-6: (allele) WBPaper00036073
- cox-5B (COX5B-domain-containing protein): (RNAi) WBPaper00050142
- ctl-1 (Catalase-2): (allele) WBPaper00041478
- ctl-2 (Peroxisomal catalase 1): (allele) WBPaper00041478
- ctl-3 (Catalase): (allele) WBPaper00041478
- cul-2 (Cullin-2): (allele) WBPaper00033119
- cul-3 (Cullin family profile domain-containing protein;Cullin neddylation domain-containing protein;Cullin-3): (RNAi) WBPaper00006054; (RNAi) WBPaper00026631
- cye-1 (G1/S-specific cyclin-E): (RNAi) WBPaper00035201
- daf-16 (Forkhead box protein O): (RNAi) WBPaper00038308
- daf-2 (Insulin-like receptor subunit beta;Protein kinase domain-containing protein;receptor protein-tyrosine kinase): (allele) WBPaper00035483; (RNAi) WBPaper00040689
- dlk-1 (Mitogen-activated protein kinase kinase kinase dlk-1): (allele) WBPaper00038206
- dyf-1 (Tetratricopeptide repeat protein 30 homolog): (allele) WBPaper00064565
- epg-6 (Ectopic P granules protein 6): (allele) WBPaper00042320
- epg-8 (MRG domain-containing protein): (allele) WBPaper00042320
- F26E4.14 (ncRNA): (RNAi) WBPaper00050142
- gld-1 (Female germline-specific tumor suppressor gld-1): (RNAi) WBPaper00035201; (RNAi) WBPaper00040521
- gro-1 (C2H2-type domain-containing protein): (allele) WBPaper00036073
- gspd-1 (Glucose-6-phosphate 1-dehydrogenase): (RNAi) WBPaper00042351
- hif-1 (Hypoxia-inducible factor 1;PAS domain-containing protein): (allele) WBPaper00036343
- larp-1 (La-related protein 1): (allele) WBPaper00031914
- lonp-1 (Lon protease homolog, mitochondrial): (RNAi) WBPaper00041370
- mkk-4 (MAP kinase kinase mkk-4): (allele) WBPaper00038206
- mom-2 (Protein mom-2): (allele) WBPaper00002870
- ncbp-1 (Nuclear cap-binding protein subunit 1): (RNAi) WBPaper00036213
- ncbp-2 (Nuclear cap-binding protein subunit 2): (RNAi) WBPaper00036213
- nhr-40 (Nuclear hormone receptor family member nhr-40): (allele) WBPaper00032009
- octr-1 (G-protein coupled receptors family 1 profile domain-containing protein): (allele) WBPaper00038304
- oma-1 (CCCH-type zinc finger protein oma-1): (allele) WBPaper00005930
- osm-3 (Osmotic avoidance abnormal protein 3): (allele) WBPaper00064565
- par-4 (Serine/threonine-protein kinase par-4): (allele) WBPaper00038098
- pek-1 (Eukaryotic translation initiation factor 2-alpha kinase pek-1): (allele) WBPaper00036076
- pept-1 (Peptide transporter family 1): (allele) WBPaper00045460
- plx-1 (Sema domain-containing protein): (RNAi) WBPaper00031700
- pmk-3 (Mitogen-activated protein kinase pmk-3;mitogen-activated protein kinase): (allele) WBPaper00038206
- pqn-41 (Polyglutamine-repeat protein pqn-41): (allele) WBPaper00038206
- prdx-2 (Peroxiredoxin prdx-2): (allele) WBPaper00046711
- pry-1 (Axin-like protein pry-1): (RNAi) WBPaper00036044
- rbx-1 (RING-box protein 1): (RNAi) WBPaper00037867
- rfl-1 (NEDD8-activating enzyme E1 catalytic subunit): (allele) WBPaper00033119
- rike-1 (RING-type domain-containing protein): (RNAi) WBPaper00041370
- rle-1 (Regulation of longevity by E3 ubiquitin-protein ligase): (allele) WBPaper00029081
- rpn-10 (26S proteasome non-ATPase regulatory subunit 4): (RNAi) WBPaper00028730
- sand-1 (Vacuolar fusion protein MON1 homolog): (allele) WBPaper00028972
- sel-2 (Putative neurobeachin homolog): (allele) WBPaper00028987
- sex-1 (Steroid hormone receptor family member cnr14): (allele) WBPaper00031121
- sir-2.1 (NAD-dependent protein deacetylase sir-2.1): (allele) WBPaper00036476
- spg-7 (AFG3-like protein spg-7): (RNAi) WBPaper00041370; (RNAi) WBPaper00046902
- ubql-1 (Ubiquilin): (RNAi) WBPaper00035294
- ubxn-4 (UBX domain-containing protein 4): (RNAi) WBPaper00035294
- unc-37 (Transcription factor unc-37): (RNAi) WBPaper00025235
- unc-45 (UNC-45/Cro1/She4 central domain-containing protein): (allele) WBPaper00065280
- vab-1 (Ephrin receptor 1): (allele) WBPaper00035407
- vhl-1 (von Hippel-Lindau tumor suppressor homolog): (allele) WBPaper00036343; (RNAi) WBPaper00041478
- xpo-1 (Exportin-1 C-terminal domain-containing protein;Importin N-terminal domain-containing protein): (RNAi) WBPaper00036213
- Y54G11A.22: (allele) WBPaper00041478
- Y54G11A.24: (allele) WBPaper00041478
- zyg-9 (Zygote defective protein 9): (allele) WBPaper00030890

Phenotype: protein expression increased
Any change that results in higher than normal levels of protein expression compared to control animals.
Identifier: WBPhenotype:0000119
Parent terms: is a level of protein expression variant
